Structure: ABprpapppa
Species: Caenorhabditis elegans
Database: Alliance of Genome Resources curated wild-type expression
Description: embryonic cell
Identifier: WBbt:0005972
Parent terms: is a embryonic cell

Genes expressed here (3):
- egl-18 (Putative transcription factor egl-18): (Nematoda Life Stage, in situ reporter) PMID:11532911
- elt-6 (Transcription factor elt-6): (Nematoda Life Stage, in situ reporter) PMID:11532911
- ten-1 (EGF-like domain-containing protein;Teneurin-1;Tox-GHH domain-containing protein): (Nematoda Life Stage, in situ reporter) PMID:15936327
